Gene set: PMC2854193__F1
Species: Homo sapiens
Database: Harmonizome dataset PFOCR Pathway Figure Associations 2024
Description: Autophagy Genes as Tumor Suppressors (Pathway Figure Optical Character Recognition, )
Study: PMC2854193
Link: https://pfocr.wikipathways.org/figures/PMC2854193__F1.html
Set type: pathway
Association: protein-pathway associations extracted from figures in published literature
Measurement: association by literature curation

Genes (12):
ATG101, TSC1, AMBRA1, ATG7, UVRAG, ATG12, ATG4C, PTEN, TSC2, ATG3, MTOR, ATG10
